# Selective autophagy

Organism: Rattus norvegicus
Source: Reactome, Enrichment Map gene sets
Note: members projected from human orthologs

Genes (51):
- Arl13b (ARF like GTPase 13B)
- Atg12 (autophagy related 12)
- Atg5 (autophagy related 5)
- Atg9a (autophagy related 9A)
- Atm (ATM serine/threonine kinase)
- Cetn1 (centrin 1)
- Cftr (CF transmembrane conductance regulator)
- Csnk2a1 (casein kinase 2 alpha 1)
- Csnk2a2 (casein kinase 2 alpha 2)
- Csnk2b (casein kinase 2 beta)
- Dync1h1 (dynein cytoplasmic 1 heavy chain 1)
- Dync1i1 (dynein cytoplasmic 1 intermediate chain 1)
- Dync1i2 (dynein cytoplasmic 1 intermediate chain 2)
- Dync1li1 (dynein cytoplasmic 1 light intermediate chain 1)
- Dync1li2 (dynein, cytoplasmic 1 light intermediate chain 2)
- Dynll1 (dynein light chain LC8-type 1)
- Dynll2 (dynein light chain LC8-type 2)
- Fundc1 (FUN14 domain containing 1)
- Ift88 (intraflagellar transport 88)
- Map1lc3a (microtubule-associated protein 1 light chain 3 alpha)
- Map1lc3b (microtubule-associated protein 1 light chain 3 beta)
- Mfn1 (mitofusin 1)
- Mfn2 (mitofusin 2)
- Mterf3 (mitochondrial transcription termination factor 3)
- Nbr1 (NBR1, autophagy cargo receptor)
- Optn (optineurin)
- Park7 (Parkinsonism associated deglycase)
- Pcnt (pericentrin)
- Pex5 (peroxisomal biogenesis factor 5)
- Pgam5 (PGAM family member 5, mitochondrial serine/threonine protein phosphatase)
- Pink1 (PTEN induced kinase 1)
- Prkn (parkin RBR E3 ubiquitin protein ligase)
- Rps27a (ribosomal protein S27a)
- Sqstm1 (sequestosome 1)
- Src (SRC proto-oncogene, non-receptor tyrosine kinase)
- Tbk1 (TANK-binding kinase 1)
- Tomm20 (translocase of outer mitochondrial membrane 20)
- Tomm22 (translocase of outer mitochondrial membrane 22)
- Tomm40 (translocase of outer mitochondrial membrane 40)
- Tomm5 (translocase of outer mitochondrial membrane 5)
- Tomm7 (translocase of outer mitochondrial membrane 7)
- Tomm70 (translocase of outer mitochondrial membrane 70)
- Ubb (ubiquitin B)
- Ubbl1 (ubiquitin B like 1)
- Ubc (ubiquitin C)
- Ube2v1l1 (ubiquitin conjugating enzyme E2 V1 like 1)
- Ulk1 (unc-51 like autophagy activating kinase 1)
- Usp30 (ubiquitin specific peptidase 30)
- Vdac1 (voltage-dependent anion channel 1)
- Vdac2 (voltage-dependent anion channel 2)
- Vdac3 (voltage-dependent anion channel 3)

Identifier: R-RNO-9663891.1
